Tangeretin
Homo sapiens, DSigDB

Evidence: PubChem bioassay activity

Targets (3):
- ALDH1A1 (aldehyde dehydrogenase 1 family member A1): Potency 1.4125 uM
- CYP3A4 (cytochrome P450 family 3 subfamily A member 4): Potency 12.5893 uM
- TDP1 (tyrosyl-DNA phosphodiesterase 1): Potency 14.581 uM; Potency 16.3601 uM; Potency 23.1093 uM
